Organism: Homo sapiens
Source: SynGO

Annotated genes (109):
- AMPH (amphiphysin): PMID 11879655 (cultneuron, confocal, antibody)
- CADPS (calcium dependent secretion activator): PMID 14530279 (intacttissue, em, wb, generic, antibody)
- NAPA (NSF attachment protein alpha): PMID 11718992 (intacttissue, em, generic, wb, generic, antibody)
- PPFIBP2 (PPFIB scaffold protein 2): PMID 23622064 (intacttissue, msms, generic, none)
- CPLX2 (complexin 2): PMID 26019341 (intacttissue, confocal, antibody); PMID 10430466 (intacttissue, em, antibody)
- FLOT1 (flotillin 1): PMID 12591123 (intacttissue, em, antibody)
- RGS7 (regulator of G protein signaling 7): PMID 27965545 (intacttissue, em, antibody)
- MAGI1 (membrane associated guanylate kinase, WW and PDZ domain containing 1): PMID 20219992 (intacttissue, confocal, antibody)
- UNC13B (unc-13 homolog B): PMID 23658173 (intacttissue, confocal, antibody)
- RGS7BP (regulator of G protein signaling 7 binding protein): PMID 27965545 (intacttissue, em, antibody)
- CACNB4 (calcium voltage-gated channel auxiliary subunit beta 4): PMID 10931840 (cultneuron, wffluo, overexpression)
- RTN4R (reticulon 4 receptor): PMID 24966370 (intacttissue, em, antibody)
- AAK1 (AP2 associated kinase 1): PMID 11877461 (cultneuron, confocal, antibody)
- EHD1 (EH domain containing 1): PMID 21957258 (intacttissue, confocal, antibody)
- ROGDI (rogdi atypical leucine zipper): PMID 23622064 (intacttissue, msms, generic, none); PMID 29150638 (intacttissue, cultneuron, wffluo, overexpression, antibody)
- ARFGEF2 (ARF guanine nucleotide exchange factor 2): PMID 15198677 (intacttissue, em, antibody)
- RAB8B (RAB8B, member RAS oncogene family): PMID 20926670 (intacttissue, cultneuron, wffluo, msms, generic, overexpression)
- PPFIA4 (PPFI scaffold protein A4): PMID 21618222 (intacttissue, confocal, antibody)
- SCRN1 (secernin 1): PMID 31441084 (cultneuron, confocal, antibody)
- APBB1 (amyloid beta precursor protein binding family B member 1): PMID 12843239 (cultneuron, confocal, antibody)
- CASK (calcium/calmodulin dependent serine protein kinase): PMID 25123431 (intacttissue, confocal, antibody)
- CNTN6 (contactin 6): PMID 19672956 (intacttissue, confocal, wb, generic, antibody)
- PTPRN2 (protein tyrosine phosphatase receptor type N2): PMID 27630542 (intacttissue, em, antibody)
- CACNB1 (calcium voltage-gated channel auxiliary subunit beta 1): PMID 19996312 (cultneuron, wffluo, overexpression, antibody)
- DOCK1 (dedicator of cytokinesis 1): PMID 22451697 (intacttissue, confocal, knockout, overexpression)
- AP1G1 (adaptor related protein complex 1 subunit gamma 1): PMID 20203623 (cultneuron, hires, antibody)
- SEPTIN5 (septin 5): PMID 11064363 (intacttissue, em, antibody)
- ARF6 (ARF GTPase 6): PMID 26731518 (cultneuron, confocal, antibody); PMID 26731518 (cultneuron, confocal, antibody)
- NECAP1 (NECAP endocytosis associated 1): PMID 16879712 (cultneuron, confocal, antibody)
- BACE1 (beta-secretase 1): PMID 23820808 (intacttissue, em, confocal, antibody)
- CPEB2 (cytoplasmic polyadenylation element binding protein 2): PMID 23083740 (intacttissue, em, knockout)
- PRKACA (protein kinase cAMP-activated catalytic subunit alpha): PMID 11716788 (intacttissue, confocal, antibody)
- YWHAG (tyrosine 3-monooxygenase/tryptophan 5-monooxygenase activation protein gamma): PMID 16982421 (cultneuron, confocal, antibody)
- STON2 (stonin 2): PMID 16459302 (cultneuron, confocal, generic, overexpression, antibody)
- PTK2B (protein tyrosine kinase 2 beta): PMID 28555636 (intacttissue, em, confocal, antibody)
- DBNL (drebrin like): PMID 11595038 (intacttissue, em, antibody)
- SLC29A1 (solute carrier family 29 member 1 (Augustine blood group)): PMID 16226730 (intacttissue, em, generic, antibody)
- ITGA2 (integrin subunit alpha 2): PMID 15501602 (intacttissue, confocal, antibody)
- LRFN2 (leucine rich repeat and fibronectin type III domain containing 2): PMID 31368584 (intacttissue, cultneuron, em, confocal, antibody)
- SYNJ2 (synaptojanin 2): PMID 11498538 (intacttissue, wffluo, antibody)
- APPL1 (adaptor protein, phosphotyrosine interacting with PH domain and leucine zipper 1): PMID 21236345 (cultneuron, confocal, antibody)
- SNX9 (sorting nexin 9): PMID 17681954 (cultneuron, confocal, antibody)
- OPHN1 (oligophrenin 1): PMID 15034583 (cultneuron, confocal, antibody)
- SEPTIN3 (septin 3): PMID 15485489 (cultneuron, em, confocal, antibody)
- VAMP1 (vesicle associated membrane protein 1): PMID 24876496 (intacttissue, wb, msms, generic, antibody)
- GIPC1 (GIPC PDZ domain containing family member 1): PMID 16819522 (intacttissue, em, antibody)
- GRK3 (G protein-coupled receptor kinase 3): PMID 1403099 (intacttissue, em, antibody)
- GPM6A (glycoprotein M6A): PMID 10447243 (intacttissue, em, antibody)
- CD2AP (CD2 associated protein): PMID 31412248 (intacttissue, confocal, antibody)
- RTN3 (reticulon 3): PMID 14746891 (cultneuron, confocal, antibody)
- PTN (pleiotrophin): PMID 7955321 (intacttissue, em, antibody)
- AP3D1 (adaptor related protein complex 3 subunit delta 1): PMID 20089890 (intacttissue, em, confocal, antibody)
- SYNJ1 (synaptojanin 1): PMID 7982917 (intacttissue, wffluo, antibody)
- RPS27 (ribosomal protein S27): PMID 23622064 (intacttissue, msms, generic, antibody)
- DGKQ (diacylglycerol kinase theta): PMID 26748701 (intacttissue, cultneuron, confocal, wb, generic, antibody)
- HIP1 (huntingtin interacting protein 1): PMID 16320245 (intacttissue, em, antibody)
- STXBP3 (syntaxin binding protein 3): PMID 27662481 (cultneuron, confocal, overexpression, antibody)
- PPP1CC (protein phosphatase 1 catalytic subunit gamma): PMID 7724573 (intacttissue, em, antibody)
- HSPA8 (heat shock protein family A (Hsp70) member 8): PMID 24616664 (intacttissue, confocal, antibody); PMID 9878698 (intacttissue, em, wb, generic, antibody)
- RNF216 (ring finger protein 216): PMID 24945773 (intacttissue, em, antibody)
- GNB5 (G protein subunit beta 5): PMID 27965545 (intacttissue, em, antibody)
- VPS35 (VPS35 retromer complex component): PMID 29445238 (intacttissue, cultneuron, em, confocal, antibody); PMID 29445238 (intacttissue, cultneuron, em, confocal, antibody)
- PFN2 (profilin 2): PMID 17541406 (intacttissue, em, antibody)
- GAD2 (glutamate decarboxylase 2): PMID 15844209 (intacttissue, em, antibody)
- SEPTIN6 (septin 6): PMID 11064363 (intacttissue, em, antibody)
- PCDH15 (protocadherin related 15): PMID 15276155 (intacttissue, wffluo, antibody)
- RAB6B (RAB6B, member RAS oncogene family): PMID 20926670 (cellfree, wb, msms, generic, antibody)
- GAD1 (glutamate decarboxylase 1): PMID 21584649 (intacttissue, em, knockout)
- KALRN (kalirin RhoGEF kinase): PMID 23622064 (intacttissue, msms, generic, none)
- DISC1 (DISC1 scaffold protein): PMID 16736468 (intacttissue, em, antibody)
- CADPS2 (calcium dependent secretion activator 2): PMID 14715936 (intacttissue, em, antibody)
- PRKN (parkin RBR E3 ubiquitin protein ligase): PMID 15480834 (intacttissue, em, antibody)
- DVL1 (dishevelled segment polarity protein 1): PMID 16818724 (cultneuron, wffluo, overexpression, antibody)
- GRK2 (G protein-coupled receptor kinase 2): PMID 1403099 (intacttissue, em, antibody)
- NOS1AP (nitric oxide synthase 1 adaptor protein): PMID 20357130 (cultneuron, confocal, overexpression)
- UNC13C (unc-13 homolog C): PMID 23658173 (intacttissue, confocal, antibody)
- DPYSL2 (dihydropyrimidinase like 2): PMID 19755421 (intacttissue, cultneuron, confocal, ip, antibody)
- SLC2A4 (solute carrier family 2 member 4): PMID 28111082 (intacttissue, cultneuron, confocal, knockout, antibody)
- DNM3 (dynamin 3): PMID 21689597 (intacttissue, confocal, antibody)
- SPTBN2 (spectrin beta, non-erythrocytic 2): PMID 3531427 (intacttissue, em, antibody)
- ATG9A (autophagy related 9A): PMID 27396362 (intacttissue, confocal, knockout)
- BTBD8 (BTB domain containing 8): PMID 29262337 (intacttissue, cultneuron, confocal, wb, generic, antibody)
- VPS16 (VPS16 core subunit of CORVET and HOPS complexes): PMID 17027648 (intacttissue, cultneuron, nonneuron, wffluo, wb, generic, ip, overexpression, antibody)
- STXBP5 (syntaxin binding protein 5): PMID 16186257 (cultneuron, confocal, antibody); PMID 28746398 (cultneuron, em, antibody)
- YWHAH (tyrosine 3-monooxygenase/tryptophan 5-monooxygenase activation protein eta): PMID 15543142 (intacttissue, ip, antibody)
- CPLX1 (complexin 1): PMID 26019341 (intacttissue, confocal, antibody); PMID 10430466 (intacttissue, em, antibody)
- CDK5R1 (cyclin dependent kinase 5 regulatory subunit 1): PMID 24254883 (cultneuron, confocal, wb, antibody)
- NPY2R (neuropeptide Y receptor Y2): PMID 29775703 (intacttissue, em, antibody)
- SDCBP (syndecan binding protein): PMID 15276154 (intacttissue, wb, ip, antibody)
- FBXO45 (F-box protein 45): PMID 15208641 (intacttissue, confocal, antibody); PMID 19996097 (intacttissue, cultneuron, em, confocal, antibody)
- PFN1 (profilin 1): PMID 15654839 (intacttissue, cultneuron, em, antibody)
- CALY (calcyon neuron specific vesicular protein): PMID 16595675 (intacttissue, em, antibody)
- SYT10 (synaptotagmin 10): PMID 28683263 (intacttissue, confocal, antibody)
- SEPTIN8 (septin 8): PMID 19196426 (cultneuron, em, confocal, generic, antibody)
- SGIP1 (SH3GL interacting endocytic adaptor 1): PMID 26970018 (cultneuron, confocal, y2h, overexpression, antibody)
- EPHA3 (EPH receptor A3): PMID 22275477 (intacttissue, confocal, antibody)
- GAP43 (growth associated protein 43): PMID 16203100 (intacttissue, em, antibody)
- RAB1A (RAB1A, member RAS oncogene family): PMID 23622064 (intacttissue, msms, generic, none)
- RAB6A (RAB6A, member RAS oncogene family): PMID 20926670 (intacttissue, wb, msms, generic, antibody)
- TNIK (TRAF2 and NCK interacting kinase): PMID 20838393 (intacttissue, cultneuron, em, confocal, antibody)
- PPP1CA (protein phosphatase 1 catalytic subunit alpha): PMID 7724573 (intacttissue, em, antibody)
- RAB33B (RAB33B, member RAS oncogene family): PMID 20926670 (intacttissue, cultneuron, wffluo, wb, msms, generic, overexpression, antibody)
- NPY5R (neuropeptide Y receptor Y5): PMID 22190627 (cultneuron, wffluo, antibody)
- SH3GL1 (SH3 domain containing GRB2 like 1, endophilin A2): PMID 17088211 (intacttissue, em, antibody)
- CASKIN1 (CASK interacting protein 1): PMID 25123431 (intacttissue, confocal, antibody)
- NAPB (NSF attachment protein beta): PMID 11718992 (intacttissue, em, generic, wb, generic, antibody)
- ADD1;ADD2;ADD3: PMID 21435557 (intacttissue, confocal, antibody)
- PPP1R9A (protein phosphatase 1 regulatory subunit 9A): PMID 15217898 (intacttissue, em, antibody)
- VPS18 (VPS18 core subunit of CORVET and HOPS complexes): PMID 17027648 (intacttissue, cultneuron, nonneuron, wffluo, wb, generic, ip, antibody)

Synaptic term: presynapse
GO term: GO:0098793
